Organism: Rattus norvegicus
Source: Gene Ontology annotations
Aspect: biological process
Evidence codes: ISO sequence orthology; ISS sequence or structural similarity

Genes annotated directly (2):
- Irf7 (interferon regulatory factor 7): involved in, ISO
- Irf1 (interferon regulatory factor 1): involved in, ISS; ISO

Further genes annotated to more specific terms (7):
Cd300a, Cd300lf, Smurf1, Ccdc134, Smad6, Smurf2, Tgfb1

GO term: regulation of MyD88-dependent toll-like receptor signaling pathway
Any process that modulates the frequency, rate, or extent of MyD88-dependent toll-like receptor signaling pathway.
Identifier: GO:0034124
Synonyms: regulation ofMyD88-dependent TLR signaling pathway; regulation ofMyD88-dependent toll-like receptor signalling pathway
Parent terms: is a regulation of toll-like receptor signaling pathway
Regulates: regulates MyD88-dependent toll-like receptor signaling pathway
Child terms with annotated genes: negative regulation of MyD88-dependent toll-like receptor signaling pathway (6); positive regulation of MyD88-dependent toll-like receptor signaling pathway (1)
